# DNA ADP-ribosylation

Organism: Arabidopsis thaliana
Source: Gene Ontology annotations
Aspect: biological process
Evidence codes: IDA direct assay

The covalent attachment of an ADP-ribosyl group to a residue in double-stranded DNA.

Genes annotated directly (2):
- PARP1 (poly(ADP-ribose) polymerase 2): acts upstream of or within, IDA PMID:33324653
- PARP2 (poly(ADP-ribose) polymerase): acts upstream of or within, IDA PMID:33324653

Identifier: GO:0030592
Parent terms: is a DNA modification
